Transcription factor: ZBTB45 (zinc finger and BTB domain containing 45)
Species: Homo sapiens
Database: ChEA3 tissue library, hematopoietic
Content: genes co-expressed with the factor in samples of this tissue

Co-expressed genes (300):
FAM90A2P, AC018735.1, CTD-3233P19.8, CIMAP1C, PLP1, SP3, SIRT1, PKN1, TRIM6-TRIM34, UCK2, SART1, CANT1, ZNHIT2, GOLGA6L3P, KHSRP, RP11-299J3.6, TRIM47, PYGO2, NACC1, ZNF768, MANSC4, FAM174C, ENDOG, SCAF1, SPINDOC,
ERF, FBXL14, PTBP1, TRIM28, FAM90A17, U2AF2, PRPF19, TMEM187, NELFB, LMNB2, RP1-177A13.1, FBXL19, GOLPH3, CAMSAP1, MAZ, MRPL43, API5, GNAI1, RBM42, PPP6R1, CHTF8, MAST2, EIF5A, ESRRA, WDR18,
HNRNPUL1, TIMM29, H2AX, CCDC106, CHERP, SF3A2, RP4-724P12.1, CTD-2012J19.2, SDF4, ARHGDIA, CLPTM1, SF3A1, AC092641.2, RPL6P30, SSBP4, WDR5, FKBP5, ZNF252P, MTND5P31, LRSAM1, ATAD3A, RAVER1, ACTN4, PAICSP5, RNF7P1,
TRAF7, PRRC2A, PSMD3, CNOT3, IPO4, CENPB, SREBF2, SENP3, RP11-356M20.1, SCRIB, DCAF15, PRR12, CSNK1G2, TTYH3, TELO2, TMEM102, CLUH, RP11-934B9.3, RP11-77P16.3, RPS2, UBE2M, ZNF598, ATXN2L, B4GALT2, HMGA1,
CARM1, MTA1, DAZAP1, ZNF865, ZBTB12, AKT1, ZNF777, HNRNPUL2-BSCL2, TRMT112P6, MTA2, SMPD1, ZNF729, HNRNPL, AP3D1, RAB35, LRP11, ANAPC2, ABHD16B, PFN1, INPP5D, CLSTN1, EIF4G1, LMNB1, TRBV23-1, EEF2,
NDOR1, PRKAR1B, ISOC2, ZNF219, GANAB, FASN, PCYT2, LRFN4, CALM3, RIGI, YWHAG, EPOP, YKT6, ILF3, APH1A, CPTP, INO80E, EIF4H, KLF16, CIC, PFKL, HDGF, ENOPH1, DDX54, PHRF1,
STK40, SEC61A1, TTLL12, DVL1, MLLT1, UBA1, SMG6, RAC3, CAPN15, BAG6, SH3BP5L, MEGF6, INTS1, ARHGEF2, GJD3, RALY, IGFBP6, BIN3, SLC4A2, CTU1, MCM6, SLC52A2, RPL7AP38, PCBP1, GSK3A,
ZNF550, UPF1, ATXN7L3, SLC4A11, ZNF667, USP5, NOP9, MTND1P22, LSS, FMC1-LUC7L2, DGCR2, REXO1, SNRPA, PTPN23, MGAT4B, TMEM259, DHCR7, SPN, NSMF, CCAR2, DYNLL2, HNRNPM, BTBD2, TMEM250, GPR150,
UTP14A, NEURL4, FKBP4, RP11-343C2.11, REEP6, SMARCD1, ATP1A1, SURF4, DNM2, PDF, PRKCZ, AC016894.1, KLHL25, CCDC85B, SLC1A5, SNRNP70, TYMS, SREBF1, RBM14, RPL28, GNB1, ECI1, CFL1, NMT1, MED16,
INPPL1, HSPBP1, RCC2, TOMM40, UBALD1, VARS1, SCYL1, SSRP1, LRRC59, ABL1, LAMP1, PRELID1, ELK1, GNB2, GCN1, ABHD17A, PALM2AKAP2, USP20, ADAT3, TGS1, ANKRD52, CEP131, IDH2, BOP1, CCNA2,
PPAN-P2RY11, RBM15B, KDM5C, ATP2A2, MCM2, SAPCD2, TRAV22, ALYREF, NRROS, BLTP2, EIF3B, EIF4A1, AP5Z1, AK2, OGDH, MRPL12, GATAD2A, PPP1R9B, AP2A1, MARVELD1, SLC39A3, TMEM129, PCNX3, CSK, PPDPF,
EIF5AP4, PTMAP1, MPND, MYH9, GRK2, TLE5, NOX1, CYC1, HSF1, SLC31A2, TPRN, TMUB1, ENPP7P14, FADS2, SYMPK, PFDN6, MTSS2, SNAPC2, IFRD2, TRBV9, ZC3H3, ZDHHC8, TONSL, TSC22D4, RPS2P5
